# pdu iModulon

Organism: Salmonella enterica Typhimurium LT2
Source: iModulonDB, dataset core
Method: independent component analysis of an RNA expression compendium
Expression variance explained: 0.83%

Member genes:
- pduA (STM2038): propanediol utilization protein [Energy production and conversion]
- pudB (STM2039): propanediol utilization protein [Amino acid transport and metabolism]
- pduC (STM2040): propanediol utilization dehydratase, large subunit [Amino acid transport and metabolism]
- pduD (STM2041): propanediol utilization dehydratase, medium subunit [Secondary metabolites biosynthesis, transport, and catabolism]
- pduE (STM2042): propanediol utilization dehydratase, small subunit [Secondary metabolites biosynthesis, transport, and catabolism]
- pduG (STM2043): propanediol utilization diol dehydratase reactivation protein [Cell cycle control, cell division, chromosome partitioning]
- pduH (STM2044): propanediol utilization diol dehydratase reactivation protein [Function unknown]
- pduK (STM2046): propanediol utilization protein [Energy production and conversion]
- pduL (STM2047): propanediol utilization protein [Secondary metabolites biosynthesis, transport, and catabolism]
- pduM (STM2048): propanediol utilization protein [Function unknown]
- pduN (STM2049): propanediol utilization protein [Energy production and conversion]
- pduO (STM2050): propanediol utilization B12 related protein [Function unknown]
- pduP (STM2051): propanediol utilization CoA-dependent propionaldehyde dehydrogenase [Energy production and conversion]
- pduQ (STM2052): propanediol utilization propanol dehydrogenase [Energy production and conversion]
- pduS (STM2053): propanediol utilization protein [Energy production and conversion]
- pduT (STM2054): propanediol utilization protein [Energy production and conversion]
- pduU (STM2055): propanediol utilization protein [Amino acid transport and metabolism]
- pduV (STM2056): propanediol utilization protein [Amino acid transport and metabolism]
- pduW (STM2057): propanediol utilization propionate kinase [Coenzyme transport and metabolism]

Category: Uncharacterized
